Set: amide transport
Species: Homo sapiens
Database: Harmonizome dataset GO Biological Process Annotations 2023
Description: The directed movement of an amide, any compound containing one, two, or three acyl groups attached to a nitrogen atom, into, out of or within a cell, or between cells, by means of some agent such as a transporter or pore. (Gene Ontology, GO_0042886)
Link: http://amigo.geneontology.org/amigo/term/GO_0042886
Set type: biological process
Association: gene-biological process associations from curated gene annotations
Measurement: association by literature curation

Genes (33):
- ABCA12 (ATP binding cassette subfamily A member 12)
- ABCA13 (ATP binding cassette subfamily A member 13)
- ABCB9 (ATP binding cassette subfamily B member 9)
- ABCG2 (ATP binding cassette subfamily G member 2 (JR blood group))
- AQP11 (aquaporin 11)
- AQP8 (aquaporin 8)
- CERT1 (ceramide transporter 1)
- CPTP (ceramide-1-phosphate transfer protein)
- DISP1 (dispatched RND transporter family member 1)
- FOLR1 (folate receptor alpha)
- FOLR2 (folate receptor beta)
- FOLR3 (folate receptor gamma)
- GIPC1 (GIPC PDZ domain containing family member 1)
- GJA1 (gap junction protein alpha 1)
- GLTPD2 (glycolipid transfer protein domain containing 2)
- OSBP (oxysterol binding protein)
- PDPN (podoplanin)
- PLTP (phospholipid transfer protein)
- SLC14A1 (solute carrier family 14 member 1 (Kidd blood group))
- SLC14A2 (solute carrier family 14 member 2)
- SLC17A6 (solute carrier family 17 member 6)
- SLC17A8 (solute carrier family 17 member 8)
- SLC19A1 (solute carrier family 19 member 1)
- SLC1A1 (solute carrier family 1 member 1)
- SLC1A3 (solute carrier family 1 member 3)
- SLC25A32 (solute carrier family 25 member 32)
- SLC27A1 (solute carrier family 27 member 1)
- SLC38A5 (solute carrier family 38 member 5)
- SLC46A1 (solute carrier family 46 member 1)
- SLC5A6 (solute carrier family 5 member 6)
- TAP1 (transporter 1, ATP binding cassette subfamily B member)
- UPK3A (uroplakin 3A)
- VAPA (VAMP associated protein A)
